Gene set: C4 complement assay (procedure)
Species: Homo sapiens
Database: Enrichr library DisGeNET
Set type: genes associated with a disease
Resource: https://www.disgenet.org

Genes (9):
- ABHD16A (abhydrolase domain containing 16A, phospholipase)
- HLA-DRA (major histocompatibility complex, class II, DR alpha)
- HSPA1L (heat shock protein family A (Hsp70) member 1 like)
- MSH5 (mutS homolog 5)
- MSH5-SAPCD1 (MSH5-SAPCD1 readthrough (NMD candidate))
- NCR3 (natural cytotoxicity triggering receptor 3)
- NOTCH4 (notch receptor 4)
- TAP2 (transporter 2, ATP binding cassette subfamily B member)
- TNXB (tenascin XB)
